Set: TBP-class protein binding (GO:0017025)
Species: Drosophila melanogaster
Database: FlyEnrichr library GO Molecular Function 2018
Set type: genes annotated to a Gene Ontology molecular function

Genes (16):
- Rpt4R (Regulatory particle triple-A ATPase 4-related)
- Rpt6R (Regulatory particle triple-A ATPase 6-related)
- Taf12 (TBP-associated factor 12)
- Rpt5 (Regulatory particle triple-A ATPase 5)
- Rpt2 (Regulatory particle triple-A ATPase 2)
- Dsp1 (Dorsal switch protein 1)
- Rpt3 (Regulatory particle triple-A ATPase 3)
- Rpt1 (Regulatory particle triple-A ATPase 1)
- TfIIA-L (Transcription factor IIA L)
- NC2beta (Negative Cofactor 2beta)
- Rpt6 (Regulatory particle triple-A ATPase 6)
- Rpt3R (Regulatory particle triple-A ATPase 3-related)
- TfIIA-S (Transcription-factor-IIA-S)
- Rpt4 (Regulatory particle triple-A ATPase 4)
- TfIIA-S-2 (TfIIA-S-2)
- Taf1 (TBP-associated factor 1)
